adenylyltransferase activity (GO:0070566)
Caenorhabditis elegans, WormEnrichr library GO Molecular Function GeneRIF Predicted zscore

Set type: genes predicted for the term from their co-expression with genes already linked to it

Genes (200):
acly-2, acs-13, acs-4, ani-2, bath-40, C01F1.6, C06A1.4, C10G11.6, C14B1.7, C27D9.1, C50E3.5, car-1, cbd-1, cdc-25.1, cdc-48.1, ced-3, cept-2, cey-2, cey-3, cgh-1, chl-1, chs-1, cpar-1, cpb-1, cpb-3,
cpg-1, cpg-2, cpg-3, cul-3, cye-1, cyld-1, cyp-31A2, cyp-31A3, D1044.6, dab-1, dagl-2, daz-1, deps-1, dgtr-1, dna-2, dro-1, duo-1, ect-2, efa-6, egg-1, egg-2, egg-3, egg-4, egg-5, egg-6,
elli-1, F19B10.5, F26G1.1, F31F6.1, F31F6.2, F31F6.3, F41H10.3, F43D2.2, F44E7.4, F45F2.10, F54E12.2, F55A11.7, F56C9.6, gfat-1, gfat-2, gla-3, gld-1, gld-4, gldi-5, glh-2, gln-5, glp-1, gls-1, gtbp-1, gyg-2,
H04D03.2, H05L14.2, hcp-1, hpo-40, hrde-1, ife-3, ifet-1, ima-2, inpp-4B, K11H3.4, K11H3.8, K12D12.5, kca-1, kin-4, klp-19, larp-5, lin-41, lotr-1, M106.2, maph-1.2, mcm-2, memi-1, memi-2, memi-3, mex-1,
mex-5, mip-1, mip-2, mre-11, mrp-4, mrp-7, msh-6, nefr-1, nemp-1, nos-1, nos-3, npp-14, npp-7, npp-9, ntl-2.2, oma-2, oops-1, orc-1, par-3, par-4, parp-1, perm-1, pgap-1, pid-5, pipp-4P,
plk-2, plk-3, pod-1, pold-1, prg-1, psme-4, ptc-1, ptr-2, puf-10, puf-11, puf-3, puf-5, puf-7, puf-8, pup-2, pygl-1, R04D3.3, R07B7.2, R10H10.7, R119.1, rad-54.L, rcor-1, rga-3, rme-2, rmh-1,
rnp-8, rpn-1, rpn-2, rskn-1, samp-1, sep-1, slmp-1, sqv-1, sqv-5, sumv-1, sun-1, T01C3.3, T07C4.3, T10C6.7, T19B4.5, T23H2.3, T24D1.3, tbc-2, tbcd-1, tcc-1, uba-1, ubxn-3, ubxn-6, ufd-3, usip-1,
usp-4, vps-35, W05F2.6, W06B4.1, wago-1, wago-4, wdr-5.3, wee-1.3, wrn-1, xnd-1, Y41D4B.4, Y43E12A.3, Y48G1BL.5, Y53C12A.11, Y54G11A.1, Y56A3A.16, Y57A10A.31, Y59A8B.21, Y65A5A.2, zif-1, zipt-7.1, ZK637.6, ztf-20, zwl-1, zyg-9
